# phosphatidylserine decarboxylase activity

Organism: Danio rerio
Source: Gene Ontology annotations
Aspect: molecular function
Evidence codes: IEA electronic annotation

Catalysis of the reaction: H+ + phosphatidyl-L-serine = CO2 + phosphatidylethanolamine.

Genes annotated directly (1):
- pisd (phosphatidylserine decarboxylase): enables, IEA

Identifier: GO:0004609
Parent terms: is a carboxy-lyase activity
